# regulation of mitotic spindle assembly (GO:1901673)

Organism: Danio rerio
Source: FishEnrichr library GO Biological Process GeneRIF Predicted zscore
Set type: genes predicted for the term from their co-expression with genes already linked to it

Genes (121):
pard6gb racgap1 mid1ip1l prmt6 fgfr1a cdc25b ctcf mkks pip5k1aa top2a pak4 smad5 cdk1 plrg1 sox19a slc2a10 hdac1 elavl1a tnpo2a bmp15 hmmr gspt1l ahctf1 ctnna1 ofd1
drc4 ctsba micall2a cenpw etv4 hcfc1a ror2 sae1 esco2 ncaph ccnb1 asz1 cep72 sass6 snu13b dkc1 snai1a selenoh cdh1 nanog ruvbl2 anln vox brca2 tdgf1
ryk kif11 ccnd1 ddx39ab aurka nucleolin prim1 tor1 llgl1 aspm dnmt1 sox11b ssrp1a cdt1 pou5f3 foxh1 tbp irag2 nipblb cdk2 gdf3 nusap1 elavl2 eif4ebp3l apela
piwil2 slc43a1a smyd5 unga bmb dtl sox3 smarca4a avd ncapd2 rac1a uhrf1 mylipa lnx2b ccne1 epcam wee1 asb11 desi2 gdf9 ruvbl1 rbpja hells ezh2 fbl
ddx27 cnot8 cfap53 id1 caprin2 micall2b vangl2 pcna dvl2 tmprss4a tbx16 aurkb plk1 rarab ajuba prpf8 ttk ccnb2 sall4 buc cyp11a1.1
